23S rRNA (guanine(1835)-N(2))-methyltransferase activity
Escherichia coli K-12, Gene Ontology annotations

Catalysis of the reaction: S-adenosyl-L-methionine + guanosine(1835) in 23S rRNA = N(2)-methylguanosine(1835) in 23S rRNA + S-adenosyl-L-homocysteine.

Identifier: GO:0052916
Parent terms: is a rRNA (guanine-N2-)-methyltransferase activity
Aspect: molecular function
Evidence codes: IDA direct assay; IEA electronic annotation

Genes annotated directly (1):
- rlmG (23S rRNA m(2)G1835 methyltransferase): enables, IDA PMID:17010380; IEA
